Organism: Homo sapiens
Source: Enrichr library CellMarker 2024
Set type: marker genes of a cell type
Resource: http://bio-bigdata.hrbmu.edu.cn/CellMarker/

Genes (17):
CD160, CD2, CD3D, CD3E, FCGR3A, GNLY, IFNG, IL32, KIR2DL1, KLRB1, KLRD1, NCAM1, NKG7, PRF1, PTPRC, XCL1, XCL2

Set: Natural Killer Cell Kidney Human
